Apelin signaling pathway
Gallus gallus, miEAA, KEGG mature

microRNAs (5):
- gga-miR-130a-3p
- gga-miR-365-3p
- gga-let-7b
- gga-let-7a-5p
- gga-miR-2131-5p
